Organism: Homo sapiens
Source: ChEA3 tissue library, other lower GI
Content: genes co-expressed with the factor in samples of this tissue

Co-expressed genes (300):
DPYSL2, AFAP1, MPZL1, ANTXR2, ARCN1, ADAM9, SNX19, XPOT, DOCK11, CLMP, VCL, LAMC1, TRAM2, PRKCA, TPM4, SLC2A10, ATP2B4, EPAS1, ACVR1, EDEM1, WNK1, TEAD1, SH3PXD2A, BACE1, LATS2,
ELL2, SETD7, ANTXR1, LPAR1, SEC24D, FILIP1L, PXDN, FYCO1, NID1, ASAP1, KLHL29, RHBDD1, EXT1, KCTD10, MID2, PHF21A, PSD3, NID2, KCTD7, DDR2, GPR176, PARVA, CALU, DIPK1A, MAP1LC3B,
DIP2C, ARHGAP24, PDE4B, LRP1, ARHGAP23, PTPN21, FNDC3A, OSMR, AXL, ALDH1L2, CUX1, TAB2, WASHC5, SLC41A1, IRS1, NSF, SPOCK1, FOXJ2, RAB23, ATP8B2, KIRREL1, S1PR3, AKT3, THBS2, LOX,
TIMP2, BICC1, FERMT2, RIN2, FGF7, PCDHGB2, STS, MTMR2, RANBP9, PRNP, PCDHGA11, BAG2, MBNL2, FRMD6, RP11-589M4.4, RP11-730A19.9, CCSER2, OXTR, CDC42EP3, PLSCR4, APBB2, SCRN1, CBL, CYP2F2P, SPIRE1,
MTND4P14, SULF1, AC000078.5, RAI14, PCDHGB1, MYO5A, SH3D19, TMEM47, ERMP1, VAT1L, ST6GALNAC5, SEC31A, MARF1, TGFBI, ADARB1, ASAP2, PCDHGA4, MMP2, MGAT5, FBLN5, NAV1, VAMP3, GIT2, CITED2, SLC16A2,
GSK3B, ANKRD28, CDC42BPA, OTULINL, RP11-438J1.1, PANX1, UBQLN2, PCDHGB3, OCRL, TPP1, RND3, IGF2R, AKAP12, MEF2A, HTR1B, PCDHGB5, SERINC4, PCDHGB7, LOXL2, PXK, SEPTIN11, RTN4, XPO7, NT5E, DKK3,
STON1, SLC49A4, GRB10, SOCS5, EFCAB14, SSH1, MMP14, ARHGAP31, CORO1C, IARS1, MAML2, CALD1, ADAMTS1, PCDHGA2, TRIO, EDA2R, SERINC3, EGFR, HS3ST3A1, CRISPLD2, KLHL10, AC012065.5, CACNA1C, WWTR1, PCDHGA9,
VEGFC, KCND2, PATL1, RBFOX2, TANC2, GJA3, RECK, VGLL3, BNC2, GATAD2B, SCN8A, MCFD2, FBXL7, CD44, EIF4EBP2, ITGB3, RP4-614C10.1, DLC1, PBX1, GAB2, DRAM1, HTR2B, LTBP2, PCDHGA7, FBXO10,
KIF13A, ASXL2, COG6, SYT11, ZMAT3, NDST1, KIF26B, WDR37, CDH13, WDFY1, TNS1, AREL1, PRRX1, ASPH, SAMD4A, SEC24B, ATMIN, TEX2, RHOQ, DSEL, SGCE, SRPX2, F2R, COL5A2, NSMAF,
PDGFRB, LRCH2, ULBP2, CFL2, HDAC4, ATG2B, CREB3L2, NETO1, GPR137B, GPR107, PPM1AP1, PCDHGA12, FSTL1, SMCR8, AC008522.1, SNAI2, NIPAL2, ZSWIM6, HEG1, SH2B3, PTGFRN, TXNRD1, COL6A3, HCN2, GOLGA7,
WNT5A, SLC7A11, USP32, ATP2A2, GPNMB, CRTC3, ZKSCAN8, PALM2AKAP2, INSYN2B, CSRNP2, ADNP2, PLBD2, BMPR2, ROBO1, VAX2, EOGT, PCDHGA3, RP11-339B21.8, EHD3, SPART, ADAM19, PDGFRA, LPCAT2, FGF2, GLI3,
SERTAD2, OLFML2A, KLF17P2, SYNJ2, GNA12, RASA3, IQGAP1, PAK2, WDR47, STK38, HS3ST3B1, MMGT1, DSE, BDKRB2, SYPL2, TMEM39A, WASF3, CLIP4, HIVEP2, GABRA5, CAMSAP1, PEAR1, VSTM5, CRIM1, KLF10

Transcription factor: KLF7 (KLF transcription factor 7)
